positive regulation of megakaryocyte differentiation
Sus scrofa, Gene Ontology annotations

Any process that activates or increases the frequency, rate or extent of megakaryocyte differentiation.

Identifier: GO:0045654
Synonyms: up regulation of megakaryocyte differentiation; up-regulation of megakaryocyte differentiation; upregulation of megakaryocyte differentiation
Parent terms: is a positive regulation of myeloid cell differentiation; is a regulation of megakaryocyte differentiation
Regulates: positively regulates megakaryocyte differentiation
Aspect: biological process
Evidence codes: IBA biological aspect of ancestor; IEA electronic annotation; ISS sequence or structural similarity

Genes annotated directly (2):
- PITHD1 (PITH domain containing 1): involved in, IBA; IEA
- THPO (thrombopoietin): involved in, ISS

Genes annotated directly: involved in, IEA (8):
HMGB2, KDM1A, MTURN, RAB7B, RCOR1, SCIN, TESC, ZNF16
